Organism: Xenopus tropicalis
Source: Alliance of Genome Resources disease annotations
Evidence codes: IEA electronic annotation

Associated genes (1):
- f10: implicated via orthology, IEA based on F10 (Hsa)

Disease: factor X deficiency
A blood coagulation disease that is characterized by the partial or complete absence of factor X activity in the blood.
Identifier: DOID:2222
Synonyms: congenital factor X deficiency; congenital Stuart factor deficiency; F10 deficiency; F10-related disorder; factor X deficiencies; Stuart-Prower deficiency
Parent terms: is a autosomal recessive disease; is a hemorrhagic disease; is a Inherited Blood Coagulation Disease; is a Coagulation Protein Disorders
